# ChIP_CHD1_19587682

Organism: Homo sapiens
Source: Harmonizome dataset ESCAPE Omics Signatures of Genes and Proteins for Stem Cells
Set type: PubMedID
Association: gene-PubMedID associations by PubMedID of publication reporting gene signature
Measurement: association by data aggregation

Genes (793):
MARS2, ARHGEF18, ARCN1, CHMP7, CBL, METTL14, MTG2, ZBTB14, ZDHHC5, RUBCN, MMACHC, KCMF1, CKLF, RUMY1, DDX42, H3C10, ATP5MC1, RAD51, APBB3, FEM1B, GRHPR, TMEM33, MED18, NOP10, TNRC6B,
GSPT1, ASXL2, RMP64, GIT2, NXT1, TM9SF2, SUGT1, DRG1, LSM12, PUM3, CUL4B, AIRIM, ESYT1, RBM3, IFITM2, MRPS21, TRMO, GOSR2, LCK, TPK1, RPL10, CSTF3, ABHD1, UBE2B, IER2,
IGF2BP3, TRA2B, RNF4, PNRC1, NAA50, ARL6, CENPA, B4GALT3, ALG14, TDRD3, HINT1, MED6, NDC1, TGIF1, FKBP2, ATP6V0D1, PAN2, EIF1AX, DUSP6, POLE2, EIF3J, MSH6, PPP1R10, BORCS7, GSTA4,
OTUD7B, HMGCR, ABCB8, GCSH, INTS10, NF2, TIMM8B, GLA, HINT3, EIF4ENIF1, WIPF2, LGTN, HNRNPC, NSMCE3, PHAF1, CZIB, CDC123, RAD21, ACOX1, RPL3, DDX24, MAP4K4, FAM13B, NDUFA5, RNF181,
TRAPPC1, MUTYH, RALY, SLC44A1, CDK12, INCENP, RPL4, EMC7, HSD17B7, RPL27A, STAT1, UBE2D2, CDK19, TRAPPC13, COXFA4, SLC2A3, ODAD1, CHMP3, NDUFS8, PPP2R1A, RNF5, ASH2L, HOOK1, FHIP2A, RRM2,
PARK7, SPP1, AZIN1, RPS3, GTF2F1, PYM1, PTPN21, USP5, SMYD1, CCNC, TAF6, MIF4GD, BCAS3, ATF2, SFI1, CAPNS1, WDR53, TMEM69, PEX3, LATS2, SMNDC1, CCDC97, SLX4IP, VAMP3, NOP58,
FMC1, MYL4, PPP1CB, ZBTB24, CREB3L2, BFAR, TRIM27, NAP1L4, TSC22D1, FDPS, ATP5MG, LUZP1, VPS26C, SPCS3, MRPL1, RAB4B, CCDC186, PNO1, RNPC3, OGT, MAGT1, PHF20, ZC3H13, PRPF3, CWF19L2,
GNA12, ZNF143, DUS2, CBLL1, GORAB, CCDC32, IFT80, RPL7, MSRB1, BIRC2, TSEN34, CWC25, CDCA8, NPEPPS, HUWE1, SLC3A2, OPN3, ANKRD13A, WDR13, APH1A, NDUFA12, HSD17B11, KPNA3, PTBP1, ARMCX1,
SCD5, UBE2S, POLDIP3, PSPC1, RALGPS2, CCDC60, ARL4A, SRGAP2, GTPBP10, BRD8, MBD3L1, ZBED3, DDX59, C12orf57, TSPO, EP300, MAP7D1, IPO13, SLC25A39, NHP2, GNB2, IDI1, POU2F1, ZNF689, FAABTP,
HAX1, NUP54, SPTY2D1, MMUT, TECR, RPL19, ACP1, KLF7, GPR108, TBC1D10C, MRPL36, RPS9, RPL21, TOR1AIP2, LSG1, SGK1, RPL34, FBXO9, TAF13, E2F3, NEMF, ZNF585A, ZRANB2, TRAPPC3, TMEM242,
IARS2, BRWD1, FYTTD1, SNX11, RPL37, BUD31, WDR1, YWHAG, HMGN5, CKAP2L, TNKS, TESK2, GTF2A1, ZWILCH, TMEM183A, RNF146, MGRN1, IMMP1L, MAP4K1, WDR19, SMUG1, DCTPP1, AKAP1, GCLM, USP53,
ALG8, PPP1R21, PRELID3B, MAGOHB, NECTIN4, PPM1G, ETFB, DNAJC12, PHC1, ZNF274, VDAC3, PSMD5, HSD17B12, SLC25A25, TIMM9, RPUSD4, LRRC34, ACIN1, PLEKHO2, CBX7, PARN, NUPR1, PTRH2, MCAT, TYW1,
CTSL, AJUBA, SLC9B1, NDUFB3, BCDIN3D, WBP11, ANKFY1, RPS26, CDC25C, SH3BP4, CDK5, ECE2, PRRG2, SREBF2, CDCA3, RRAS2, RSRC2, ZBTB41, TMEM106B, ERI1, UCHL1, PUS3, MARF1, UBALD2, PSME4,
LSM4, SLC12A6, DBT, LDLR, SNRPD2, CCT8, RANGRF, ARL5A, ZKSCAN5, FDFT1, CNPY2, H2BC13, PAIP2B, CYB5A, OPA3, TLE1, STOML1, COA4, OSCP1, ZNRF2, AAAS, MRPS18B, PIH1D1, H1-2, TTC23,
AKTIP, MYNN, NDUFV3, CDC37L1, SLC38A10, SCLT1, DDIAS, PRSS8, TMED10, EIF4G2, ESRP2, NUP85, AEN, PRP4K, STARD3NL, DNAAF10, DMTF1, APOE, RPA2, GZF1, ZSCAN10, ARID3B, DLD, PCNA, NSUN4,
AP1G1, COA7, ANAPC5, CHEK2, UFC1, KIF5B, EPHA7, PRDX1, PPIL3, ATAD5, SNRNP35, CEP63, ZNF239, DGKA, TMEM177, AXIN1, USP1, CSPP1, ZNF408, KMT5A, PRRC2A, CNTF, HNRNPUL1, TJAP1, RPGRIP1,
ZFP91, NFATC3, RPUSD2, YARS2, EEF1AKMT1, PPP1CA, TMEM45A, IRF9, RPS17, CCNB1, EI24, KLHDC10, ACBD5, RIOK2, ANAPC13, CSNK1A1, HIRIP3, CDC26, FTSJ3, BBS2, NOL10, H2BC27P, ATP6V0A1, C11orf58, GLYCTK,
FTSJ1, TMSB4X, EMC4, CCDC90B, POLR3K, NAA15, HOMER1, HARBI1, HNRNPA1, MBOAT7, CILK1, PSMA1, CENPC, ITM2B, ALKBH6, PLIN3, CDK16, GOLPH3L, MRPL50, SPAG7, TFPT, GM2A, FYRD1, ZNF672, ATP6V1A,
GCNT2, BCL7B, YIPF5, RPS12, NDUFC1, FBXL12, GTF3C6, VBP1, NDUFA9, TUBB, POP4, SART3, MAP3K12, TMED9, NCAPH2, DCAF11, UBE2T, NIF3L1, H3C11, TBCE, FANCA, OFD1, DHPS, TFG, PRPF38B,
NFATC2IP, SKP2, PUS10, BNIP3L, CFL1, GLG1, CLK1, RFX1, LRRC27, ZNF676, CEP78, NGDN, BPNT1, ANAPC4, VKORC1L1, PFDN1, RPLP1, DUSP19, TMEM135, H3C3, PPP2R5A, THAP7, MBNL2, DIDO1, CLPX,
FGD1, NFATC4, STRIP1, MTF2, PML, ZFAND2B, RPL23, USP16, MTMR3, FLAD1, PSMB7, MBD3, METAP1, NUB1, H3C2, STK40, PEAK1, MRPL49, TSPAN31, TXNDC12, SLC67A2, ING1, RAP2A, LIG3, SNRPD3,
ALG11, RFESD, MRPS33, MIF, CACNB1, RBMX, TOE1, INSL6, LRPAP1, SUV39H2, C2orf76, NIPA2, VAMP4, ALG3, HDHD2, ST6GALNAC2, MUS81, CCDC127, HSPA13, POLR2K, SH3BP5L, RPL31, HES1, SEPHS1, XAB2,
PDCD2, PSMC5, GCFC2, RNASEH1, LRRC28, GPRASP1, DPM2, ANK3, SEC23A, RPS27A, MAP2K5, CR1L, C4orf33, COQ7, HIF1AN, COX5A, ACTR3, CRELD1, FUT2, TMEM106A, GART, MON2, PRKCI, PRPF31, MOB4,
FAM8A1, PIF1, IMPA2, H4C1, KLHL28, SERPINI1, TLE4, TCEAL9, RPL32, NDUFB8, MRPL24, OSTC, SNRPA, CCDC77, G6PC3, PSMA6, R3HDM1, FERRY3, PHF12, SNX4, CEP120, WDR4, EMSY, ERGIC2, SNAP23,
CNOT6, TAGAP, ZBTB45, GJB3, NASP, RIF1, DDB1, ZC2HC1A, TRMT10A, PPP1R12B, SEC24C, COQ3, RMND1, XRCC5, BTF3L4, RAB6A, CLTA, QTRT2, SLC10A3, UQCRFS1, PPP1R15B, CYFIP1, GPBP1L1, DNAJC1, AGPAT1,
GCDH, PABPC1, MAVS, TIMELESS, TMED1, VAMP1, ERCC6L, CNPPD1, VPS28, MYBL1, NOSIP, AKAP3, UTF1, NSUN6, MED1, TBL2, ZNF219, CD2BP2, KPNA2, ZSWIM3, TXNDC9, PSEN1, MYBL2, MRPL27, TOMM7,
KPNA4, ZNF394, CCNG1, TRAF7, XPO4, PHB1, KIF20A, NDUFS6, FNTB, AHCYL2, CNOT4, HSPA4, MPHOSPH8, GADD45A, TCEAL8, VASP, TRIM13, GPR19, ARL14EP, ANKLE2, IRF2BP1, RRS1, TMEM126B, CCDC47, KRCC1,
PTCD3, MBTPS1, TMEM161B, POGZ, PSMB3, MRPL52, RPS7, TRNT1, AKIRIN2, ORC2, TMEM209, TARBP2, TRIM28, RPE, H3C6, ETV1, ZNF205, LAS1L, TKFC, TXNIP, PDIA4, BCAR3, ATP5MC2, SLC25A40, HMG20A,
UBE2V1, NEK7, HEXIM1, KLHDC9, CDS2, EIF5B, CDC14A, OGG1, SOX2, HAP1, SUMO2, BLCAP, TCF4, STARD4, SERBP1, ERCC3, GABPB2, CYP20A1, INTS3, ARL5B, XPNPEP1, PIGM, FEM1C, TAF12, TPP1,
NDEL1, ZBTB37, EIF2AK3, LTBP4, ZWINT, ISCU, TRIM37, HNRNPL, ZNF106, TBL1XR1, H3C8, SFXN4, H2BC4, ARHGAP11A, CETN3, TRIM24, KLF1, KLHL20, RPAP1, DPF2, STIP1, DNAJA2, FBXO46, APPL1, ZFP64,
PRR14, POLN, EIF3K, GPX7, SELENOH, SLC7A7, YTHDF2, RTTN, TIMM23, EIF1, MSMO1, ZDHHC12, ASPH, POT1, MPST, PCGF2, EMP3, H4C9, KDM6B, ZNF286A, CBX5, TMEM160, UQCRH, IFT46, SYNGR1,
TIAL1, GLMP, LIPT1, WASF2, TTC27, SRRT, KNTC1, FLNB, FANCB, WDR55, H2BP2, NDE1, CREBRF, CLPTM1, RAD51AP1, C1orf54, PAXX, GEN1

Study: PMID:19587682
